Organism: Homo sapiens
Source: Alliance of Genome Resources disease annotations
Evidence codes: IAGP association of genotype and phenotype; IEA electronic annotation

Associated genes (1):
- GCDH (glutaryl-CoA dehydrogenase): implicated, IAGP | implicated via orthology, IEA based on Gcdh (Mmu)

Disease: glutaric acidemia I
An organic acidemia characterized by impaired lysine, hydroxylysine, and tryptophan metabolism, increased urinary excretion of glutaric acid, and accumulation of 3-hydroxyglutaric and glutaric acid, resulting in striatal injury and a severe dystonic dyskinetic movement disorder that has material basis in homozygous or compound heterozygous mutation in the GCDH gene on chromosome 19p13.
Identifier: DOID:0111254
Synonyms: GA1; GA I; glutaric academia type 1; glutaric acidemia 1; glutaric acidemia type 1; Glutaric Acidemia Type I
Parent terms: is a autosomal recessive disease; is a organic acidemia; is a Metabolic Brain Diseases; is a Glutaric Aciduria
